fatty acid beta degradation pathway
Rattus norvegicus, Rat Genome Database Pathway Ontology annotations

Fatty acid degradation via beta oxidation, the most common fatty acid degradation pathway, occurs in four reactions resulting in the formation of acetyl-CoA and a fatty acyl-CoA two carbon shorter than the one that began the cycle. Acetyl-CoA can undergo further oxidation via the Krebs cycle or can be converted to ketone bodies.

Identifier: PW:0000738
Parent terms: is a fatty acid degradation pathway
Evidence codes: IDA direct assay; IMP mutant phenotype; ISO sequence orthology; TAS traceable author statement

Genes annotated directly (27):
- Acaa2 (acetyl-CoA acyltransferase 2): IDA PMID:11879205; ISO from SMPDB
- Acad9 (acyl-CoA dehydrogenase family, member 9): ISO PMID:14728676
- Acadl (acyl-CoA dehydrogenase, long chain): IDA PMID:3968063; ISO from SMPDB; ISO PMID:14728676
- Acadm (acyl-CoA dehydrogenase medium chain): IDA PMID:3968063; ISO from SMPDB; ISO PMID:14728676
- Acads (acyl-CoA dehydrogenase short chain): IDA PMID:3968063; ISO from SMPDB; ISO PMID:14728676
- Acadvl (acyl-CoA dehydrogenase, very long chain): IMP PMID:15850553; ISO PMID:14728676
- Acsl1 (acyl-CoA synthetase long-chain family member 1): ISO from SMPDB; ISO PMID:17762044
- Acsl3 (acyl-CoA synthetase long-chain family member 3): ISO PMID:17762044
- Acsl4 (acyl-CoA synthetase long-chain family member 4): ISO PMID:17762044
- Acsl5 (acyl-CoA synthetase long-chain family member 5): ISO PMID:17762044
- Acsl6 (acyl-CoA synthetase long-chain family member 6): ISO PMID:17762044
- Acsm2 (acyl-CoA synthetase medium-chain family member 2): ISO PMID:17762044
- Acsm3 (acyl-CoA synthetase medium-chain family member 3): ISO PMID:17762044
- Acsm4 (acyl-CoA synthetase medium-chain family member 4): ISO PMID:17762044
- Acss1 (acyl-CoA synthetase short-chain family member 1): ISO PMID:17762044
- Acss2 (acyl-CoA synthetase short-chain family member 2): ISO PMID:17762044
- Cpt1a (carnitine palmitoyltransferase 1A): TAS PMID:19430727; ISO from SMPDB
- Cpt1b (carnitine palmitoyltransferase 1B): ISO PMID:19430727
- Cpt2 (carnitine palmitoyltransferase 2): TAS PMID:19430727; ISO from SMPDB
- Echs1 (enoyl-CoA hydratase, short chain 1): IMP PMID:12379132; ISO from SMPDB
- Etfa (electron transfer flavoprotein subunit alpha): ISO PMID:14728676
- Etfb (electron transfer flavoprotein subunit beta): ISO PMID:14728676
- Etfdh (electron transfer flavoprotein dehydrogenase): ISO PMID:14728676
- Hadh (hydroxyacyl-CoA dehydrogenase): IMP PMID:17491019; ISO from SMPDB
- Hadha (hydroxyacyl-CoA dehydrogenase trifunctional multienzyme complex subunit alpha): ISO from SMPDB; ISO PMID:10816122
- Hadhb (hydroxyacyl-CoA dehydrogenase trifunctional multienzyme complex subunit beta): ISO from SMPDB; ISO PMID:10816122
- Slc25a20 (solute carrier family 25 member 20): ISO from SMPDB; ISO PMID:19430727

Genes annotated directly: ISO from SMPDB (11):
Abcd1, Abcd2, Acat1, Acsm1, Acss3, Crat, Crot, Hsd17b10, Pex11g, Pex13, Pex14
